Transcription factor: TSHZ3 (teashirt zinc finger homeobox 3)
Species: Homo sapiens
Database: ChEA3 tissue library, breast
Content: genes co-expressed with the factor in samples of this tissue

Co-expressed genes (300):
MRC2 MMP2 GLT8D2 PDGFRB COL6A1 SH3PXD2B LTBP2 EFEMP2 COL16A1 JCAD PDGFRA EMILIN1 ADAMTS2 NID1 C1R SIRPA PCDHGC3 HTRA1 PCOLCE COL5A3 ADGRA2 THBS2 DKK3 PCDHGB7 COL6A2
CD248 LRP1 KCTD12 SERPING1 C1S TCF4 DCN ENG SEMA5A ANGPTL2 PHLDB1 HEPH CCDC80 COL1A2 CD93 PLEKHO2 COL1A1 TMEM98 HIC1 FAP RECK ADAM33 HSPG2 C1QTNF1 DENND2B
FILIP1L SERPINF1 SPARCL1 COL4A2 ZCCHC24 CTSK SLIT3 SRPX MMP14 EHD2 H6PD CRISPLD2 LAMA4 ARHGEF40 RCN3 RHOJ CPXM2 SSC5D MN1 COL6A3 EVC C1RL AEBP1 FBN1 ISLR
PLPP1 PODN ZBTB47 LAMB1 TIMP3 FKBP9 SLC12A4 SH3PXD2A NBL1 TMEM119 DCHS1 GPNMB COL5A2 CTIF PAMR1 LMOD1 CALD1 SNX33 MFAP5 ACVRL1 MFAP4 SUSD6 COL5A1 COL18A1 COL4A1
CYGB ADAMTS5 MRGPRF ACVR1 PLEKHM2 IL4R PDZRN3 RGL1 MGAT1 ANTXR1 MXRA8 EDNRA PRRX1 FGF7 CNRIP1 SRPX2 BMP1 FIBIN MAGEL2 ADGRL4 THY1 IL1R1 NPR2 SKI ADAMTSL4
GAS1 SCN4B DPYSL3 FN1 GYPC GAS7 MCAM CTSO TMEM204 CLEC11A CD34 TGFB1I1 DDR2 ADAM12 CD276 FKBP10 DENND5A PECAM1 PLVAP LHFPL6 DNAAF9 ACTA2 SPON1 SELENON COL3A1
FSTL1 CDH5 EVC2 ITGB5 NDN SPARC FBLN1 ARHGEF25 ZNF423 ZFP36L1 IGF1 COL8A2 GEM EPAS1 IRAG1 TPST1 RPS6KA2 PLSCR4 NAV1 COL14A1 PLPP3 LDB2 GIMAP6 RASIP1 PCDH18
DIPK2B CCDC8 TCN2 HYAL2 ABL1 TGFBR2 CLEC14A PLEKHA4 NOTCH4 CDH11 TIMP2 CPZ SCARF2 LPAR6 CACNA1C ECM2 FNDC4 CLIP2 C1QTNF5 NACAD XYLT1 AQP1 NISCH CHSY1 OLFML2B
ITGBL1 NTM MAPKBP1 ISM1 KIAA0930 HSPA12B MAP1A PCDHGA12 GIMAP8 ZYX ZDHHC1 TBC1D2B CXCL12 SLC38A5 IGFBP7 ADCY4 OLFML1 DLL4 GJA4 PLD3 DACT1 PTPRB TBX15 PCDH12 MMP19
ARHGEF15 MXRA7 DEPP1 EBF1 FBXL7 MXRA5 EGFLAM PARVA TIE1 SYNPO CAVIN1 WDR81 RUNX1T1 LTBP4 MAFB ITGA1 C11orf96 COL7A1 ZNF503 ARHGAP31 PKD2 SNRK NUCB1 AC255361.1 FCGRT
TNS2 TAGLN PALLD DAAM2 EFNB1 GSN ADAMTS1 KLF9 PIP5K1C COL15A1 JAM2 ARHGAP1 PDGFRL TIMP1 CYYR1 SORBS3 TNS1 SLCO2B1 TEK SFRP2 SETBP1 TENM4 MSRB3 KDR LRRC32
RERE MYLK HGF TBX3 LUM LAMB2 LAMA1 ZBTB4 FBLIM1 ADD1 PTGIS STAB1 LTBP3 LAMA2 TNFRSF1A GAS6 VWF RAB3IL1 APBB1 MVP CSF1R MAP4 ZFP36L2 TSPAN9 ECE1
